negative regulation of blood pressure
Canis lupus familiaris, Gene Ontology annotations

Any process in which the force of blood traveling through the circulatory system is decreased.

Identifier: GO:0045776
Synonyms: down regulation of blood pressure; down-regulation of blood pressure; downregulation of blood pressure
Parent terms: is a regulation of blood pressure
Child terms with annotated genes: negative regulation of systemic arterial blood pressure (8)
Aspect: biological process
Evidence codes: IBA biological aspect of ancestor; IEA electronic annotation

Genes annotated directly (6):
- A0A8I3MKX3: involved in, IEA
- NOS1 (nitric oxide synthase 1): involved in, IBA
- NOS2 (nitric oxide synthase 2): involved in, IBA
- NOS3 (nitric oxide synthase 3): involved in, IBA
- RNLS (renalase, FAD dependent amine oxidase): involved in, IEA
- SCPEP1 (serine carboxypeptidase 1): involved in, IEA

Further genes annotated to more specific terms (8):
- ADRB1 (adrenoceptor beta 1)
- ADRB2 (adrenoceptor beta 2)
- ADRB3 (adrenoceptor beta 3)
- BMPR2 (bone morphogenetic protein receptor type 2)
- GPR37L1 (G protein-coupled receptor 37 like 1)
- NPPA (natriuretic peptide A)
- NPPB (natriuretic peptide B)
- PRCP (prolylcarboxypeptidase)
